Organism: Dictyostelium discoideum
Source: Gene Ontology annotations
Aspect: cellular component
Evidence codes: IEA electronic annotation

Genes annotated directly (1):
- DDB_G0269550 (hypothetical protein): located in, IEA

Further genes annotated to more specific terms (33):
tipC, DDB_G0270070, DDB_G0280367, DDB_G0283573, DDB_G0276169, kmo, DDB_G0287165, vps13F, tom40, vps13A, DDB_G0278277, DDB_G0267648, taz, sun1, tom7, dymB, gemA, porA, DDB_G0274475, DDB_G0278805, DDB_G0275389, vps13D, DDB_G0285921, DDB_G0276899, DDB_G0281695,
slc44a2, nutf2, cyb5r1, vps13E, erg24, DDB_G0270412, vps13B, DDB_G0278115

GO term: outer membrane
The external membrane of Gram-negative bacteria or certain organelles such as mitochondria and chloroplasts; freely permeable to most ions and metabolites.
Identifier: GO:0019867
Parent terms: is a membrane
Child terms with annotated genes: organelle outer membrane (34)
